Phenotype: Diffuse optic disc pallor
Species: Homo sapiens
Database: Human Phenotype Ontology gene annotations
Description: A pale yellow discoloration of the entire optic disc.
Identifier: HP:0012512
Parent terms: is a Optic disc pallor
Child terms with annotated genes: Peripapillary atrophy (14)

Genes with this phenotype in their diseases (1):
- DPAGT1 (dolichyl-phosphate N-acetylglucosaminephosphotransferase 1): DPAGT1-CDG (ORPHA:86309, occasional)

Further genes annotated to more specific terms (14):
HGSNAT TUBB4B COL18A1 TULP1 MMP19 SCAPER COL4A1 B3GALT6 TUB C1QTNF5 ZNF408 POMGNT1 KLHL7 CNGA3
